T cell activation
Danio rerio, Gene Ontology annotations

The change in morphology and behavior of a mature or immature T cell resulting from exposure to a mitogen, cytokine, chemokine, cellular ligand, or an antigen for which it is specific.

Identifier: GO:0042110
Synonyms: T lymphocyte activation; T-cell activation; T-lymphocyte activation
Parent terms: is a lymphocyte activation
Child terms with annotated genes: T cell activation involved in immune response (6); T cell differentiation (24); T cell proliferation (1); alpha-beta T cell activation (2)
Aspect: biological process
Evidence codes: IBA biological aspect of ancestor

Genes annotated directly (3):
- ada (adenosine deaminase): involved in, IBA
- si:ch73-109i22.2 (si:ch73-109i22.2): involved in, IBA
- hsh2d (hematopoietic SH2 domain containing): involved in, IBA

Further genes annotated to more specific terms (30):
slc39a6 pak1 dnmt1 rag1 il12rb1 cd86 jak3 agtpbp1 batf ikzf1 lsm8 ifnphi3 cftr jak1 rabl3 chd7 gemin5 gpr183a chtf18 upf1 il7r prkdc cd209 plxna1a cd83
eps15l1b snapc3 rpl10a ptger4a rag2
